Gene list: KYSE510 OESOPHAGUS TenPx22
Species: Homo sapiens
Database: Enrichr library CCLE Proteomics 2020
Set type: proteins with high abundance in a cell line or tissue by mass spectrometry
Resource: https://portals.broadinstitute.org/ccle

Genes (356):
LENG9, MAEA, DPP10, SMCHD1, DIPK2A, ASPNAT, GPC1, MKRN1, TMEM51, ARHGEF10, TWF1, ADIPOR1, NOB1, RPRD1A, CEP63, THG1L, TTI1, PANX1, CNOT12, RFC5, TYW2, ZNF672, SLC16A4, ERF, SERPINB13,
RNF223, MAPRE2, ALPG, DDX43, RIT1, DCAF12L1, PLD2, DHDDS, TLCD4, CPT1A, STK17B, FANCE, GAB1, CENPM, PLCB3, TAF1C, KIF2A, DENND6A, SLC12A7, CPNE1, SLC29A2, PRMT1, SPCS1, WDR70, NIPBL,
HDAC10, CCDC85C, SLCO3A1, TTC21A, PSME4, MMGT1, SLC7A5, TARS3, VCPKMT, ANAPC10, APPBP2, CDC37L1, GNAO1, CYP4X1, PUS7L, PDS5A, MYH11, GTPBP2, YTHDF2, ATP1A2, KARS1, C8orf76, TANC1, NFKBIB, COXFA4L3,
MAP3K21, JRKL, CAPN1, DUSP12, WDR62, MAP3K7, DERL1, AKAP4, DNAJC21, PNKP, SAMD4B, RBL1, NAV2, MAP4K3, HMGCS1, PINX1, PLSCR3, NAA15, TMCO6, UNC5B, ATP2B2, SLC3A1, PRPSAP2, GPATCH4, ZNF740,
TMCO4, CSRP3, CTAGE15, ANKRD17, MAP3K6, METTL1, IRF3, GALNT1, ZDHHC21, BRPF1, CYB5R4, LRRK2, MBOAT7, GID4, NUS1, TFAP4, ADGRL2, TAPBPL, ARF6, ELF3, UPK3BL1, MAU2, WRN, TPCN2, SET,
NTHL1, PTP4A1, USP14, EIF2S3, ANKZF1, ZNF598, PHOX2B, ELP2, CHD3, GTF2E1, ICE1, CSNK1G3, RPAIN, TMEM102, VSIG1, CCDC120, ARL6, REPS1, EIF4G1, NEDD1, ZNF462, CDC42BPG, SH3RF1, NOXO1, CSNK2A2,
EIF5, AMMECR1, BRDT, ANAPC5, ORC5, PRPF38A, PPP1R14C, ANKRD13B, PATL1, VIPAS39, ORC6, IMPACT, ZC3H7A, KLHL9, MEAK7, WHAMM, TAF1D, IGHMBP2, MARK1, MMS22L, SYT13, RARG, CLUH, CHM, ZMIZ2,
GTPBP8, IL36G, MUC4, CTTN, CHKA, CLEC2B, CLIP1, PMAIP1, CSE1L, USP10, LARP1, HOMEZ, SCUBE2, RXRG, ERC1, TTC9, CINP, TTC27, CHTF8, MEN1, ELL, FBXO21, NADK2, NIBAN3, METTL18,
NAA35, SNAPC1, PRSS56, NADSYN1, ARAP3, NAA50, NSMCE1, KIAA0930, KDM7A, SHANK3, WDR4, SRFBP1, BCL7B, NCOR2, ARHGAP8, USP39, MOCOS, CYP4F22, AP1S3, PDCD10, FDFT1, EIF3L, RXRA, ALG8, CNOT10,
RAVER2, CNOT1, RC3H1, FMO3, PGGHG, ZNF397, CEP85, TLR3, DGKH, SMG1, METTL5, CLASP1, BBX, FARP2, PPP1R13L, PCMTD1, IBTK, CMIP, NMRK1, ACACA, PELO, HOXC11, CRYBG3, TELO2, RPS6KA2,
KCTD18, ARAP2, PRRC2B, SOX15, P2RY2, PPP2R5C, RPL23A, CNOT7, VAV2, CUL3, CGRRF1, GPR158, PLPP3, DERA, NAA30, PPP2R5E, DICER1, SACK1G, CHD1, ZNF24, MCTP1, EIF4E2, RAI1, ME1, ZDHHC13,
TAX1BP3, ALKBH2, MTMR12, TNNI3K, ZNF888, MAP9, RNF139, ANKRD13A, USP22, OTUD4, DHCR7, LPCAT3, MARF1, YES1, RPL9, MKNK1, ULBP3, THAP12, FABP2, C18ORF21, CCDC60, ABCA12, GLIPR2, ZBTB32, SLC20A2,
SBNO1, C1orf122, PELI3, DGKE, TGS1, XPO1, PTPRK, SELENON, VILL, PUM1, PPFIA2, CERS5, PRKAA2, RNF31, SAMD9, ZNF410, CCNL2, SIRT1, CDK16, UBP1, STOM, JUN, DHX40, FNTB, ZFC3H1,
BTBD2, EIF2S2, EEF1AKMT1, BRCA2, THUMPD3, FBXO7, LAT, ALS2CL, NPRL2, MAP4K5, TIGD2, FADS3, UBR4, TBC1D32, RIOK2, ZBTB14, SRGAP3, PKD1, DPH1, PPFIA1, SETD3, ERAP2, EIF4G2, ADH1C, ITPKC,
PAIP1, SMC6, PRICKLE3, PYGL, SMYD4, CDH5
